Organism: Homo sapiens
Source: Human Phenotype Ontology gene annotations

Genes with this phenotype in their diseases (1):
- DDX59 (DEAD-box helicase 59): Orofaciodigital syndrome type 5 (ORPHA:2919, occasional)

Phenotype: Agenesis of canine
Agenesis of canine tooth.
Identifier: HP:0012738
Synonyms: Absent canines; Failure of development of canine; Failure of development of eye tooth
Parent terms: is a Selective tooth agenesis; is a Abnormal canine tooth morphology
